Organism: Homo sapiens
Source: miEAA, NPInter mature

microRNAs (6):
hsa-miR-655-3p, hsa-miR-193b-3p, hsa-miR-200c-3p, hsa-miR-200b-5p, hsa-miR-429, hsa-miR-328-3p

microRNA set: SLC18B1
